# ELF1 (E74 like ETS transcription factor 1)

Organism: Homo sapiens
Source: ChEA3 tissue library, adipose
Content: genes co-expressed with the factor in samples of this tissue

Co-expressed genes (300):
WIPF1 HECA TNKS2 SWAP70 ZNF655 PAK2 PRKAA1 LY75 TAB2 CCDC186 RBBP6 FCHO2 PIAS1 RASA2 ZNF33A USP12 CNOT6L SYNJ1 UBXN4 FBXL3 BNIP2 MGAT4A CDK19 PRP4K NCOA7
PELI2 MARCHF1 JAK2 MAN1A1 SMC5 SENP6 BCLAF1 CELF2 PPP1R21 SF3B1 MYSM1 PJA2 RPS6KA3 RBL2 KLF3 APPL1 SMAD4 LUC7L2 STAG1 CSGALNACT2 PCGF5 GIT2 PARP8 SPATA13 ALG10B
ITSN2 PRKAR1A SLK LRCH1 PAPOLA ZC3H7A CD2AP RESF1 CEP57 PLXNC1 PRPF38A NR2C2 ZBTB44 PCMTD1 EVI2A MBNL1 TBC1D15 DOCK8 GPCPD1 TGOLN2 ZNF107 CYBRD1 UFL1 CCNT2 OSBPL8
RP11-488L18.4 YTHDC2 DPP8 ZNF24 TLDC2 PRKCB NPEPPS PCF11 SERINC3 FGL2 FAR1 WAC YPEL2 MOB1B TACC1 PPP2R5C SERINC1 KDM7A ZFC3H1 AFTPH TGFBR2 ZBTB34 UBL3 KBTBD2 PTPRC
IRAK4 PIK3AP1 WSB1 KRIT1 ARHGAP19 TNFSF8 DYNC1LI2 RIOK3 PPM1A CEP120 PABPC1 BICRAL DDX17 FYRD1 RNF38 RNF19A AGTPBP1 CYBB OGT CTSO PPP4R1L MCTP1 DENND11 CCDC39 RASSF5
ZMYM6 ELF2 SRSF11 SYK PRPF38B CXCR4 AGO4 PPP4R3B RAB27A SH3D19 ZNF326 KTN1 EML4 LRRFIP1 CPSF6 AGFG1 IKZF1 ESYT2 TLR1 IFNAR1 MARCHF6 MBP PAFAH1B1 ZC3H11A PUM2
LRRK2 SPAG9 SFPQ RBM26 METTL14 TXNIP FHIP2A ARID4A CYTIP KLF6 TASOR CSDE1 CCDC82 YTHDC1 ABLIM1 INPP4A PIK3CG HNRNPH1 ZDHHC21 SRSF10 SACM1L ZMYND11 RCSD1 PNISR GPBP1
ZFP36L2 ZDHHC17 USPL1 FMNL2 MAP3K2 DNAAF9 SETD7 VAV3 SMC3 DNAJB14 C9orf72 IKZF5 ABI1 GABPA SMNDC1 TRIM33 RNF138 SCAF11 TENT2 PLSCR4 EVI2B SLC25A40 CREBRF PHF10 NKTR
ZRANB2 CPNE8 SLU7 OTUD4 TRAPPC6B NAA16 LSM14A RSBN1 MYO6 MFSD6 SLFN11 HCLS1 TMEM167B SGK3 ANGEL2 LAX1 BTAF1 CDS2 EPS15 CLINT1 IPMK ZKSCAN8 CGGBP1 SENP7 TM9SF3
CTDSP2 CLEC7A KDM3A PAXBP1 RIPK1 CXorf38 SEC63 PLCL1 DOCK2 SKAP2 TM6SF1 ARHGAP29 ANAPC4 TIA1 CAB39 C2CD5 RAB3GAP2 SEMA4D WDR26 SEPTIN2 OTULINL PAG1 SELENOP CD46 NSD3
TRAK2 HP1BP3 ZC2HC1A STX7 ZNF84 RAB8B LCP2 EMB GCC2 TRMT13 LYN CREBZF NAPB MAP4K3 SREK1IP1 RBM39 BRWD3 ZNF736 GPR183 CLEC2D CAST G2E3 ST6GAL1 TLR8 DEK
RELCH ZBTB1 NUMB GXYLT1 FBXO11 KAT2B EFCAB14 PCNP PTAFR CEP135 GPRIN3 ZNF25 DHX36 TMOD3 CD53 MBNL2 VPS4B GGNBP2 WWP1 ATP8A1 EPB41L2 PIKFYVE SAMD8 ADAM28 TENM1
